Organism: Homo sapiens
Source: Harmonizome dataset NURSA Protein Complexes
Set type: protein complex
Association: protein-protein complex associations by identification of protein in complex recovered using IP-MS
Measurement: protein complex by immuno-precipitation followed by mass spectrometry

Genes (56):
- ACTB (actin beta)
- ATP5F1A (ATP synthase F1 subunit alpha)
- ATP5F1B (ATP synthase F1 subunit beta)
- C4A (complement C4A (Chido/Rodgers blood group))
- CBR1 (carbonyl reductase 1)
- CDH8 (cadherin 8)
- CEP76 (centrosomal protein 76)
- CLCF1 (cardiotrophin like cytokine factor 1)
- CPS1 (carbamoyl-phosphate synthase 1)
- CUX1 (cut like homeobox 1)
- CYP2S1 (cytochrome P450 family 2 subfamily S member 1)
- CYP2W1 (cytochrome P450 family 2 subfamily W member 1)
- DCD (dermcidin)
- DDB1 (damage specific DNA binding protein 1)
- DDX5 (DEAD-box helicase 5)
- DNA2 (DNA replication helicase/nuclease 2)
- EEF1A1 (eukaryotic translation elongation factor 1 alpha 1)
- ERH (ERH mRNA splicing and mitosis factor)
- FHL3 (four and a half LIM domains 3)
- FLNA (filamin A)
- GAPDH (glyceraldehyde-3-phosphate dehydrogenase)
- GTF2I (general transcription factor IIi)
- H2AZ2 (H2A.Z variant histone 2)
- H4C1 (H4 clustered histone 1)
- HNRNPK (heterogeneous nuclear ribonucleoprotein K)
- HSP90AB1 (heat shock protein 90 alpha family class B member 1)
- HSPA1A (heat shock protein family A (Hsp70) member 1A)
- HSPA1L (heat shock protein family A (Hsp70) member 1 like)
- HSPA5 (heat shock protein family A (Hsp70) member 5)
- HSPA6 (heat shock protein family A (Hsp70) member 6)
- HSPA8 (heat shock protein family A (Hsp70) member 8)
- HSPB1 (heat shock protein family B (small) member 1)
- HSPD1 (heat shock protein family D (Hsp60) member 1)
- LCN1 (lipocalin 1)
- LMNA (lamin A/C)
- LRBA (LPS responsive beige-like anchor protein)
- LYZ (lysozyme)
- MAD1L1 (mitotic arrest deficient 1 like 1)
- MTREX (Mtr4 exosome RNA helicase)
- MTUS1 (microtubule associated scaffold protein 1)
- MYL12B (myosin light chain 12B)
- MYL6 (myosin light chain 6)
- NCBP3 (nuclear cap binding subunit 3)
- NUCLEOLIN (nucleolin multifunctional protein)
- NUMA1 (nuclear mitotic apparatus protein 1)
- P3H1 (prolyl 3-hydroxylase 1)
- PCBP1 (poly(rC) binding protein 1)
- PFKFB3 (6-phosphofructo-2-kinase/fructose-2,6-biphosphatase 3)
- PPIB (peptidylprolyl isomerase B)
- RFC2 (replication factor C subunit 2)
- RPLP2 (ribosomal protein lateral stalk subunit P2)
- SHROOM3 (shroom family member 3)
- TOP2A (DNA topoisomerase II alpha)
- TUBA1C (tubulin alpha 1c)
- TUBB (tubulin beta class I)
- TUBB4B (tubulin beta 4B class IVb)

Gene list: BL6899 (CEP76)
